Organism: Homo sapiens
Source: Harmonizome dataset GO Molecular Function Annotations 2025
Set type: molecular function
Association: gene-molecular function associations from curated gene annotations
Measurement: association by literature curation

Genes (121):
ADCY8, ADISSP, AKAP11, AKAP5, AMBRA1, ANAPC4, ANAPC5, ANAPC7, ANK1, ANKLE2, AP3B1, ARPP19, ATP2B4, BAD, BOD1, CD22, CD33, CDC27, CDH5, CDKN1B, CEACAM1, CLEC12B, CTNNB1, CTTNBP2NL, DAB2IP,
DYNLT4, EGFR, EIF2AK3, ENSA, FBXL2, FCRL6, FCRLB, FLT4, FOXO1, GNA12, GRIN3A, GTF2F1, HSF4, HSP90B1, IGBP1, IGBP1C, IKBKE, IQGAP1, ITGA1, JAK1, JAK3, JUP, KCNN4, KCNQ1, KIF3A,
KIFAP3, LCK, LGALS3, LILRB1, LILRB2, LILRB4, LLGL1, MAP2K7, MAP3K5, MAPK14, MAPK8, MAPT, MASTL, MFHAS1, MTMR3, MTMR4, MTMR9, MVP, MYO16, MYOZ2, NEK2, NFATC1, PABIR1, PDLIM4, PHACTR4,
PIK3R1, PIK3R2, POLR1B, PPME1, PPP1R11, PPP1R15A, PPP1R3A, PPP1R3B, PPP1R3C, PPP1R3D, PPP1R3E, PPP1R3F, PPP1R3G, PPP1R9B, PPP3CB, PTK2, PTPRA, PTPRT, PXDN, RACK1, ROS1, SH3RF2, SHOC2, SIRPA, SKAP1,
SLC9A1, SLTM, SMG5, SMG7, SNX3, SOD1, SPHK1, STAT3, STAT6, STRN, STRN3, STRN4, STX17, STYXL1, TANK, TBK1, TP53, TPRN, TRAF3, VCP, VRK3

Set: protein phosphatase binding
Interacting selectively and non-covalently with any protein phosphatase. (Gene Ontology, GO_0019903)
Link: http://amigo.geneontology.org/amigo/term/GO:0019903
